# Biotin/lipoyl attachment

Organism: Saccharomyces cerevisiae
Source: YeastEnrichr library InterPro Domains 2019
Set type: genes whose proteins contain a domain or belong to a family

Genes (9):
ACC1 HFA1 PDX1 LAT1 KGD2 DUR1 GCV3 PYC2 PYC1
